Gene set: 15735024-SuppTable2 (part 1 of 2)
Species: Homo sapiens
Database: Harmonizome dataset GeneSigDB Published Gene Signatures
Study: PMID:15735024
Link: http://genesigdb.org/genesigdb/signaturedetail.jsp?signatureId=15735024-SuppTable2
Set type: PubMedID
Association: gene-PubMedID associations by PubMedID of publication reporting gene signature
Measurement: association by data aggregation

Genes (3219):
TM2D2, PMM2, RAB2A, PSMD8, RNF19A, ELP3, DCN, TUBA1A, STXBP3, UBR7, TMED9, RAB40C, ZNF566, VPS35, GON7, HMGN2, STAG2, UNC119, SGSM3, PHF20L1, STIP1, DHX29, PDPR, PAQR4, SART3,
RNF43, PLEKHF2, MAP3K11, EYA3, TARDBP, RBM47, SLC2A3, ROMO1, SS18L1, DYNLT2B, PRKAR2A, CCNO, LAMP1, RHOA, RAB31, ELOC, PHKB, SPATA17, SPATA7, RBSN, PPP1R16A, WRN, ACIN1, NELFE, H2BC14,
VPS9D1, FBXL4, DNASE1L2, PCDHB11, VIPAS39, TBC1D13, ZNF493, ARF6, PREP, SARS1, GAPDH, MPP2, DPF2, SNRPF, SCAP, LTB, YPEL3, POFUT4, JAGN1, ZNF420, NAA40, PARP9, USP7, NUDT5, SHARPIN,
DRG2, SMYD3, BAG1, OAS2, CAMTA2, IFIT5, EIF2B5, ZC3H10, CREG1, COG7, LRRC14, PAAF1, NAPEPLD, HINFP, METTL8, MRPL20, TXNDC9, BIRC6, IRF2BP2, H4C4, ZW10, PERP, EPHX2, SEH1L, TRMT1L,
TATDN1, TP53INP2, SMS, SAC3D1, ABHD17A, H3C4, AGPAT2, PSMD2, PSMA7, NKIRAS2, ZDHHC16, ANTKMT, TADA2B, ZNF623, SNX5, DNAJA1, CD1E, JAML, ZFAND1, MMP9, UBR5, NICN1, GPX4, CNOT7, ABRAXAS1,
SLC25A39, FBXL15, CHCHD7, PILRA, HLA-C, ELP6, MIF4GD, PRKACB, H2AX, CDC42SE1, VWA5A, SUOX, PIEZO1, ENAH, SNRPC, ZBTB11, CCDC142, KIR3DL2, PDRG1, EPRS1, CYBRD1, ADNP, ARHGAP29, RTN4R, RAD51C,
MNT, TRIM11, EDEM3, H2AC19, TSLIG3C, C2orf69, SPSB2, VN1R1, RXYLT1, FBXW9, RPS10, KIAA1191, KDM3B, INTS9, COLGALT1, SKA2, PCDHB6, AMZ2, EFL1, S100A12, SPINT2, LPAR5, NEURL2, MAPK9, AP1M2,
TCP1, VDAC1, SLC25A12, FEN1, SIPA1L2, ELMO1, TUFM, UBFD1, POLR2E, KCTD2, SAMTOR, ZNF443, PSMB8, TMEM200A, CELSR2, HOOK3, MRE11, AXIN1, PPP1CA, SLC37A4, CDC42BPB, DMAP1, ARMCX2, FASN, SLC25A38,
RAB26, C16orf89, LPGAT1, ZNF875, RECQL4, NUDT21, MAPKAPK3, KIF14, MED8, SMPD2, EPPK1, BMERB1, ALKBH6, MROH1, SREK1IP1, SLC45A4, WSB2, NCBP3, GPRASP2, C2CD2L, DTX3L, XPNPEP3, MRFAP1, MRPL14, ADCY9,
PPP2CB, GSTM4, DAZAP2, UTP18, EPM2AIP1, TRIM37, AAR2, AKAP11, ZNF706, NIPAL3, G6PC3, EXOSC10, POLR2G, C6orf136, ARMCX6, SPTBN2, SH3BGRL2, BEX2, PPP2R5E, SPART, HYCC2, TAPBP, CABLES1, CTNNBIP1, PGAP6,
CDC27, NUBP1, FBXO30, IFT38, OMD, SEC23IP, PRPF8, MAPK15, PFDN5, CHRAC1, BRD7, ARIH1, PPP2R5B, DLGAP4, USP12, RIOK1, UCHL3, LAGE3, SBF2, MEMO1, CDAN1, MICALL1, HLA-DQB2, CDIPT, ERI2,
LRP11, TBC1D23, ARV1, NUDT12, ANO9, EXOSC1, PMM1, CELSR3, SLC25A11, DLD, CEP192, SAP18, PSMA5, NCOR1, RMDN3, ARID4A, ABCF3, SPOP, ATAD2, LTAP1, BMPR1A, NLRC5, NID2, ANP32E, OSBPL2,
NABP2, NAGS, ALG8, UBR3, AKTIP, RUNDC1, SLC39A14, IFNA5, IL7, MGRN1, PDPK1, DDX19A, PPIL4, DNAAF4, ECH1, C1orf216, UBR1, SGPP1, ZNF691, KRTAP4-8, KAT7, PFDN2, PEDS1, ALDH6A1, INTS2,
EFNA3, RFWD3, CABLES2, TMEM186, SNTA1, ABCC10, SLC25A24, TSPYL4, TIMM9, IRF6, FBRSL1, PLEC, RPL7, GFUS, RIC1, SETD9, APEH, SZT2, RPA1, ZFP3, PPM1A, ZNF480, SOCS4, SLX4, MED10,
MED13, ASPSCR1, TLCD1, SLC44A3, SNAP29, SUPT6H, VEZT, LMAN2, SIL1, PPP4C, CTNND1, ILF3, EPB41L1, MCM9, POGLUT3, ZNF45, TRMT2A, JPT2, GAMT, RPL36AL, PCMT1, PACC1, NME4, MT2A, UTP6,
GNA13, SIAE, POLR2I, SEPTIN9, ECE2, RPAP3, SLC23A1, KCTD21, TMEM87A, DPH2, SEC16A, TRAF5, PSMA6, ALG6, SFRP4, CISH, DCAF1, FAM234B, PLXNB1, RAD17, ABHD15, BCLAF1, GINM1, SRRM1, NEK4,
EEF2K, ARHGEF7, VAC14, TMEM120A, TCFL5, MRPL28, SNX16, MAP3K3, CKAP4, H1-6, FADD, METTL16, DUSP10, ARF1, TERF2, SLC2A10, CHMP1A, PNPLA8, NAPG, RBX1, LIPA, TSR3, USP47, DPM3, RRM2,
LAMP2, SDE2, POLE2, AAMDC, CSPP1, C1orf122, CPNE3, RWDD1, MEA1, RPS6KC1, TMEM263, HERPUD2, HSPA1B, GMEB2, SLC9A6, TTI2, BORCS7, LCMT2, NEMF, ANGEL1, RAB17, BSPRY, TAF11, SUN2, SGSM2,
UBP1, DNASE1L1, SREBF2, ZNF665, ELMO3, CCDC14, RGL3, RRM2B, KHDC4, SOS2, FANCG, MRPS35, TJAP1, SLC26A7, POLR1D, DDHD1, TSPAN17, PAK1, MBD3, HOXC9, ACTG1, RMP64, UBE2K, LIMK2, RNF11,
ANKRD12, NEDD1, RCL1, MCAT, PPP4R1, TTLL1, CNST, HNRNPU, PGRMC1, GHDC, RNPS1, SPRR3, C1orf35, TFB2M, FTO, DTL, SHISA5, DALRD3, TOP2A, CSTB, LRFN4, TMEM126A, DUSP14, ANKRD46, ATP5PD,
DNA2, UFC1, ALYREF, MAP3K13, CMTR2, YDJC, AURKAIP1, IKBKG, CRNKL1, KPNA6, ITM2B, TSLIG3A, RPS6KB2, DNAJC5, KLHL18, ZNF135, DHX38, MTFR1, PPP1R35, TMEM116, TMEM134, SSR1, CAPZA1, ASPH, BLOC1S4,
HMOX2, DNAL1, KLHL11, MIER1, PPFIA1, APPBP2, MIEF1, MIEN1, GOLGA5, PLPP5, MED1, TTPAL, POLR2H, SLC61A1, CDC37, CPD, C9orf72, YWHAG, BTBD1, MSL1, UBQLN3, ZNF529, CES2, NAT9, LPIN1,
ZSCAN21, HIPK1, REC8, HOXA10, NKRF, SLIRP, TRIM35, GLMP, RPS15, MRPS23, RDH11, SRC, POLD4, RSL24D1, TMEM68, NMD3, ZC3H3, TAB2, AHCY, LUC7L3, L3MBTL2, RCOR1, CREBZF, TYW5, TYK2,
GBP2, ZC3H13, PDCD6IP, TRUB1, SPOUT1, PCDHB14, FAM204A, SEMA3B, MAP1LC3A, ZNF627, MRPS26, CDS1, HEBP1, NRBP2, EIF4G1, ZNF431, OAZ1, FUT4, CUTA, TRAPPC6B, SYVN1, NDUFB10, NIF3L1, BAD, TAPT1,
TERF2IP, NEURL4, PRMT5, UFL1, ABCB10, BZW1, ICE1, XPO5, ODF2, NEDD4, TMEM216, RTCB, PCLAF, ZNF394, ZBTB33, SPRTN, SLC26A11, USP4, DNTTIP1, CPSF2, CITED2, JKAMP, RNF139, QRSL1, HMBOX1,
MLST8, ACTR10, ZNF12, MRPL55, DGCR8, H2AC8, ARPC5, AIP, MAP3K1, FUNDC2, GSTZ1, ZNF585A, SCCPDH, CCDC78, CIAPIN1, TAF7, GTF3C6, FARS2, ITGAV, SRSF9, IFT43, KLC2, COQ6, KLHDC9, GIT2,
LAD1, ARHGAP18, TMEM229B, MPHOSPH9, CUL5, MTOR, ELF2, CCS, BUD31, TPD52, LRP10, ZNF256, OCLN, MSANTD2, AP3M2, ADSS2, CLCN2, FOS, MST1, EIF3C, GPAT4, DPY19L4, HMBS, SNX27, PTPN11,
STAT3, KAT2A, PCDHB7, YIPF3, FRS2, MRPL49, HOXC4, GAB1, CFAP184, SDHD, RAB35, REX1BD, MAPRE1, CAMSAP3, ZCCHC14, MSRA, TNKS, TP53INP1, TMEM181, EDC4, GALC, CRTC2, ELP4, GSTM1, KARS1,
HLA-F, POLA2, KMT5A, PGD, COQ4, UBE2W, ZHX1, ZDHHC12, H1-3, ZNF202, HACD3, ERLIN2, GRPEL1, LCMT1, RNF2, SLC38A10, MTBP, BBOF1, CRLF3, DHRS11, ECD, RETREG3, PFDN1, EZH1, DRAP1,
WDR46, PSMB4, DNTTIP2, P4HB, TMEM9B, TTYH3, GTF2A1, VAV3, FLNB, CERT1, FUCA2, TMEM161A, LRRC37B, SESN2, ACY1, RSAD2, VAPA, SDHAF2, SLC6A8, CBX1, ITPKC, ZNF329, VEZF1, FAM220A, COPE,
CAPN2, ARL8A, COX6A1P2, LRPAP1, SECTM1, PRKAR1A, POP1, UBE2D2, STX6, CLDN4, TRAK2, SLC25A36, ACAT1, LAMTOR2, PDHB, DCTN1, HEATR5A, CAPN7, EMC2, SYCP2, STXBP2, FNTA, MTMR9, ZNF397, NUP93,
PPIL3, SRCAP, SLC39A9, AP5M1, ALPI, SULT1A4, ARMC6, TMC6, DLG1, SMG8, DNALI1, SCMH1, CRIPT, TULP4, RBL1, STAU1, DVL1, DRC3, HLA-DOA, ZNF689, CRYZL1, MIS12, ZNF439, MIER3, BDP1,
SEPHS2, HOXC8, ZFAND6, NAPRT, ADSL, FAM222B, CHD7, KRTAP4-6, WNK4, SCYL3, ZNF134, IFI35, MYO18A, DDX42, POLR1C, COQ2, EXOSC8, PTMS, ZNRF1, MARF1, ZNF24, EHD1, CASP8AP2, FKBP15, PARN,
ZNF326, TM4SF1, FAAP100, GPATCH4, MIR1226, CTBS, RNF111, GIMAP6, TOR1AIP1, ZBTB18, KLHDC3, TEX264, FAM222A, ORC5, HECTD2, MRPS18C, CHD1, HAGH, PSMB5, RAD23A, PHC3, SAR1B, ZNF550, POR, CREBBP,
ANKRD54, KLC4, EIF3B, DCST2, MARCKS, TNRC18, CHTF8, TMEM41A, PABPC1, CDK9, RNF114, MAF1, B4GALT3, ATP6V1H, MRPL13, CD2BP2, WDR81, ANP32A, ABHD4, LRATD2, SLC38A7, FAM217B, IGFALS, TSR2, FANCA,
CCDC117, NOL11, BRD1, GDE1, FAM89B, MCM4, PPIH, BNIP3L, CFAP418, CHCHD2, TYW2, RNF135, BCAS4, AHCYL1, NEO1, C19orf25, TP53BP2, ZNF440, VTA1, UFM1, MED26, FDX1, CTTN, BTD, METTL9,
PTPRCAP, SPATA20, EFR3A, CAD, TXLNA, MSTO1, SLC38A9, DENND5A, HOXB2, ZG16B, HEATR6, ANGEL2, MRPL10, DUSP3, ABCD4, GLYR1, CSNK1D, NPLOC4, ARFRP1, ARMC10, RPS17, FDXR, MIMS1, ZNF768, GPBP1,
VMA12, ZNF738, C11orf68, MFSD1, DAD1, KLF16, BHLHE40, AHCTF1, HAUS4, SMAD3, FBXW5, TMEM170A, GABARAP, DVL2, NAXD, IARS2, RSRC2, SLC25A15, NHSL3, CCNQ, ZNF207, TTLL5, NDUFC1, PDXDC1, WWP1,
RPL19, PUS1, CYB561D2, MIR21, CD151, GALNS, ARHGDIA, TOMM20, ZNF548, GDPD1, MRPL54, LRRC47, WDR83, MMP3, LGALS3BP, TRAF2, CFAP69, UPRT, ORMDL3, LOXL1, SNX11, TBK1, NUP107, TMEM59, MECR,
TSPYL1, FANCE, LMF2, SLC35B3, RHBDD2, CNIH1, PYHIN1, MAML2, THUMPD1, UGDH, AP1B1, SMARCC2, UBA52, SEL1L, NUP153, COX6C, HSD17B4, CDC123, CDK12, COMMD7, ZNF770, TMEM63B, MCL1, IPO13, MAD2L1BP,
ZNF395, TRIP13, DVL3, EIF3L, GTF3C2, IRAK1BP1, UQCRC1, LSM7, GTF2E1, USF3, THAP12, RAD54B, FBXL6, MAPK3, AIG1, NEK3, EIF2S2, PGLS, EDEM2, DCTPP1, RAB5B, COIL, BBS1, PRPF3, STYX,
RPS29, UBE2O, HOXA7, GIMAP5, KPNA1, ATP6AP1, ACADM, GIMAP2, HYPK, C11orf24, DCAF7, PCDHB10, SBNO2, RRP15, MT1H, DESI2, GNL3L, PPP4R2, SETD7, SF3B2, SLCO4A1, ATP6V0A1, ELMOD2, AGO3, PRORP,
GBA1, FZD3, CYLD, KATNB1, PROSER2, PHAF1, AP1M1, MTCH1, NFIC, BAG4, OGN, ZFTRAF1, DDX10, CDC50B, ZBED4, SPSB3, NTAN1, SLC25A19, HELZ, NDUFA1, KLHDC10, GTF2IRD1, MAN2B2, KRR1, ASPN,
VPS72, TRAK1, COG4, ZNF700, DDR1, GRHL2, HIC2, AUP1, MRTFA, SLC33A2, CNOT10, LINS1, CBFB, FHOD1, ZNF274, CLGN, KLHDC2, SWT1, EIF2B1, SEMA3F, HAX1, EEF1A2, RNF185, ADCK1, GRB2,
GSPT1, NOC4L, RIOX1, EEF1E1, NAA38, CUEDC2, WAPL, FIZ1, CBX6, TUBGCP3, CRTC3, GSR, ZNF43, UBQLN1, RAB1B, DDA1, OPLAH, HIVEP2, CXXC5, COPRS, TMOD3, MRPL45, RABL6, H2BC4, SMIM5,
METTL23, CFAP20, TMEM67, ASCC3, NELFCD, SEC14L1, LYPLA2, STEAP2, TOB2, TMEM14C, ABCA3, MX2, OSBPL1A, ADHFE1, MRPS12, C18orf32, IFNA10, ZFP90, MCTS1, ENDOD1, HIRIP3, GNPTG, BRMS1, KIF22, ATE1,
KIR2DL4, DYNLRB1, PIGB, RAI1, PPP2R5D, PRDX4, GMFB, RNH1, TIPE1, APBA3, ITFG2, TVP23C, NAA25, EHMT2, TCTA, MARCKSL1, CEP350, ZNF671, NUDT16L1, GP1BB, SYNGR3, PIK3CA, XBP1, DEDD, REEP6,
SEMA4A, SLC7A6OS, LYSET, LPCAT1, RPS18, KIR2DL1, ZNF271P, METTL2A, KMT2E, TCEA1, KIAA0040, ACOX2, RHPN1-AS1, TMEM80, PAGR1, OSTM1, RPL7L1, CCDC51, SMIM7, GCH1, CYRIB, F11R, UBXN8, JPH1, SASH1,
SCAMP3, SGSH, ADAM9, CRK, YAP1, BTF3L4, BECN1, UHMK1, PQBP1, RHOD, ZNF565, PHB2, XPO4, STAT5B, PCID2, GNA11, CTR9, LNX2, CIAO2A, PEF1, TBC1D31, MTF2, FBXL17, AOAH, ZC3H14,
PTAFR, SSR4, OAZ2, DDX21, CYB561D1, SRSF8, POLR3H, FAM8A1, NUDT1, NDUFB3, TTC9C, DCUN1D1, BCAP31, BYSL, FAM219B, TRMT112, ATL2, SOCS5, PRDX3, ZBTB4, MTA1, GMPR2, WDR47, CMTM6, MAP2K2,
C14orf119, PRUNE1, LATS1, EXOC5, BLTP3A, ZNF14, RPTOR, EIF3G, GLI4, WASHC5, SIRT7, TBL3, MESD, EIF4G2, GPSM3, EME1, PYCR3, FYRD1, VPS37A, TBX1, AMIGO2, SPATA2L, PITHD1, AGT, CD69,
ENTREP3, CAMLG, TBC1D9B, COQ5, C1QBP, POLR2C, DAAM1, ACER3, TAOK1, NARS1, DMXL2, HOXB7, EWSR1, HACD2, PPP1R3B, EIF4ENIF1, BTBD6, BPTF, POLG2, ATP6V1D, MCRIP2, NDUFA3, RALGPS2, NIPSNAP1, ZNF273,
DOCK5, SGO2, EIF1AD, HDAC2, FAHD1, MRPL37, TUFT1, MFSD11, ZNF282, RHOT2, KLHL12, TCF12, MED19, NOL8, NCR1, STEAP1, FIG4, PCM1, TWSG1, MRPL48, KIF3B, CRAMP1, REXO2, MPV17, BAZ1A,
ARHGAP5, ACBD3, HACE1, ARFGEF1, HOXA5, NAT14, RPL18A, PTPA, APRT, TMEM50B, RB1CC1, PAN3, PRR15L, RAB25, MRPL58, ATP5PO, DECR2, MRPL27, CCNE2, ARMC7, SLC35H1, ENTPD6, MAML1, RBBP9, MTRF1,
H2BC12, CEP250, GSDMD, CLDN12, ERAL1, ZHX2, CCT3, RBM4, HEMK1, CCND3, RUSC1, CARD14, LSM14B, TMEM123, USP5, NDUFAF6, GLE1, KLHL42, SLC7A5, ZNF530, SURF4, ZCCHC8, FBH1, SRPK3, RBM39,
UBE2C, ZNF652, ENGASE, NBN, UNC50, PTRH2, RAPGEFL1, JADE2, ADGRG1, H3C7, POLR2K, GET3, SUMF2, TMED10, NOL3, RRP1B, PRPF38A, CARD19, PHB1, NQO1, MAFG, ATRN, SUSD4, WDR6, CDR2L,
DYNC1LI1, KIAA1143, RBM18, STK11, WASF1, OGFOD3, H2BC9, ENDOV, THAP1, ARHGEF2, BOLA1, TUBG1, GJC1, COA8, CDCA5, H3C3, SCARA3, SHPRH, CCDC125, NSUN2, UBN1, MFAP1, TPP2, ORAI3, AIF1L,
SLC25A5, CCT2, PCDHB12, SRPK2, AZIN1, SUCLG2, DNAJB2, MCCC1, SDHC, WDR24, PNPT1, EVPL, RHOQ, RAB11FIP3, FBXO7, DDX5, MTFR1L, TMEM138, DGCR2, UBQLN4, CCSAP, FBXO17, DUSP4, CORO1B, ERP29,
SCUBE2, NPAT, KTN1, TRIM8, SBF1, TMEM50A, ARFGAP1, RBM6, CIRBP, CYC1, BPNT2, NFE2L1, CSNK1E, MLH1, EPHX1, PEX14, ELAPOR1, WBP11, SMYD4, SLC7A2, EFNA1, STX16, GNL3, RTN4IP1, BLTP3B,
TBC1D14, DPM2, SACK1H, SPIDR, G6PD, ECM2, PRELID1, DNAJA2, ZNF747, MDH1, P4HTM, LSM14A, SNAP47, WWP2, SMARCC1, PEX2, IFIT2, ASH1L, PPIL1, RNASEH2A, MAPK14, PAPOLA, SGPL1, TM7SF3, MITD1,
PSMD7, NME1-NME2, CNIH4, SLC25A17, MIEF2, TDRKH, AQP11, UBE4B, USP22, NSMCE2, NCKIPSD, NDUFS8, TBC1D9, KIFBP, EIF3H, HSPE1, USP28, DNASE2, LACC1, DNAJC14, KEAP1, RAC1, MIPEP, PSME3, NDUFS6,
TRAF4, NSRP1, ARL16, NFX1, SERTAD3, MAP1S, TRAPPC2L, EMC9, HACL1, PNPO, TMEM115, CERS2, TP53I13, PANX1, ODC1, IP6K2, SNX3, RAC3, CDC40, TTC19, CEBPB, IFT80, TENT2, MRPS16, BEX4,
TREX1, VPS11, NCOA2, SAAL1, BCAS3, NCBP2, MIOS, IRAK1, LPAR2, SLC52A2, ACTL6A, IER3IP1, HEBP2, KPNA4, MAPK6, ZCCHC10, CDC6, PTPN1, LEPROTL1, RHBDD3, LACTB2, TM9SF4, NAA60, ZFP1, TRIM13,
TXNDC15, PSMG2, TMEM101, TXNDC12, ATP5F1E, ZNF226, CDCA3, RCCD1, BAG5, NDUFB1, DNAAF2, SPAG7, ZNF155, KRTAP4-9, TWF1, PSD3, MSH2, CNOT2, STX10, PEBP1, SAP30BP, EAPP, SLC25A44, TMEM69, NIT1,
AMFR, ZNF222, TNFRSF10A, ZDHHC8, ZNF263, SMARCE1, PGAP3, PSME2, ACO2, H2AC15, GDPD3, ANAPC2, KLHDC8B, IKZF5, ULBP2, CUL4B, NR2C2AP, MR1, MRPL47, TCEAL8, PGLYRP4, DBN1, LIPT1, ARK2N, SLC25A1
